# Astro L1 FGFR3 SERPINI2 - Brain

Organism: Homo sapiens
Source: Enrichr library HuBMAP ASCTplusB augmented 2022
Set type: marker genes of a cell type
Resource: https://hubmapconsortium.github.io/ccf-asct-reporter/

Genes (100):
- ABAT (4-aminobutyrate aminotransferase)
- ABCD2 (ATP binding cassette subfamily D member 2)
- AC004076.9
- ADCY2 (adenylate cyclase 2)
- ADGRB3 (adhesion G protein-coupled receptor B3)
- ADGRL3 (adhesion G protein-coupled receptor L3)
- ADGRV1 (adhesion G protein-coupled receptor V1)
- ADRA1A (adrenoceptor alpha 1A)
- AKAP19 (A-kinase anchoring protein 19)
- AKAP6 (A-kinase anchoring protein 6)
- AL356053.1
- ANK2 (ankyrin 2)
- ANKFN1 (ankyrin repeat and fibronectin type III domain containing 1)
- APC (APC regulator of Wnt signaling pathway)
- AQP4 (aquaporin 4)
- ARMC3 (armadillo repeat containing 3)
- ARMH4 (armadillo like helical domain containing 4)
- ATP13A4 (ATPase 13A4)
- BBOX1 (gamma-butyrobetaine hydroxylase 1)
- BLTP1 (bridge-like lipid transfer protein family member 1)
- BRINP3 (BMP/retinoic acid inducible neural specific 3)
- CDH20 (cadherin 20)
- CFAP100 (cilia and flagella associated protein 100)
- CFAP43 (cilia and flagella associated protein 43)
- CFAP47 (cilia and flagella associated protein 47)
- CFAP61 (cilia and flagella associated protein 61)
- CIMIP6 (ciliary microtubule inner protein 6)
- CRB1 (crumbs cell polarity complex component 1)
- CSMD3 (CUB and Sushi multiple domains 3)
- CTNNA3 (catenin alpha 3)
- CYP7B1 (cytochrome P450 family 7 subfamily B member 1)
- DBX2 (developing brain homeobox 2)
- DCHS2 (dachsous cadherin-related 2)
- DNAH12 (dynein axonemal heavy chain 12)
- DNAH6 (dynein axonemal heavy chain 6)
- DNAH7 (dynein axonemal heavy chain 7)
- DNAI7 (dynein axonemal intermediate chain 7)
- DRC1 (dynein regulatory complex subunit 1)
- DTNA (dystrobrevin alpha)
- EDNRB (endothelin receptor type B)
- EFHC2 (EF-hand domain containing 2)
- ENKUR (enkurin, TRPC channel interacting protein)
- EPCIP (exosomal polycystin 1 interacting protein)
- ERBB4 (erb-b2 receptor tyrosine kinase 4)
- FAM171B (family with sequence similarity 171 member B)
- FAM90A2P (family with sequence similarity 90 member A2, pseudogene)
- FAT3 (FAT atypical cadherin 3)
- GPM6B (glycoprotein M6B)
- GPR75 (G protein-coupled receptor 75)
- GXYLT1P3 (GXYLT1 pseudogene 3)
- HFM1 (helicase for meiosis 1)
- HYDIN (HYDIN axonemal central pair apparatus protein)
- IGSF11 (immunoglobulin superfamily member 11)
- IQUB (IQ motif and ubiquitin domain containing)
- ITGB8 (integrin subunit beta 8)
- JAKMIP2 (janus kinase and microtubule interacting protein 2)
- KCNA3 (potassium voltage-gated channel subfamily A member 3)
- KCNN3 (potassium calcium-activated channel subfamily N member 3)
- KIF1B (kinesin family member 1B)
- LHFPL1 (LHFPL tetraspan subfamily member 1)
- LHFPL3 (LHFPL tetraspan subfamily member 3)
- LIFR (LIF receptor subunit alpha)
- LIX1 (limb and CNS expressed 1)
- LRP1B (LDL receptor related protein 1B)
- LRRC9 (leucine rich repeat containing 9)
- LSAMP (limbic system associated membrane protein)
- MAGI2 (membrane associated guanylate kinase, WW and PDZ domain containing 2)
- MAP3K19 (mitogen-activated protein kinase kinase kinase 19)
- MEGF10 (multiple EGF like domains 10)
- MYO16 (myosin XVI)
- NKAIN3 (sodium/potassium transporting ATPase interacting 3)
- NPAS3 (neuronal PAS domain protein 3)
- PREX2 (phosphatidylinositol-3,4,5-trisphosphate dependent Rac exchange factor 2)
- PTPRZ1 (protein tyrosine phosphatase receptor type Z1)
- RALGAPA1 (Ral GTPase activating protein catalytic subunit alpha 1)
- RANBP3L (RAN binding protein 3 like)
- RFTN2 (raftlin family member 2)
- RFX4 (regulatory factor X4)
- RGS22 (regulator of G protein signaling 22)
- RNF180 (ring finger protein 180)
- RP11-403I13.4
- RP11-553K23.2
- RYR3 (ryanodine receptor 3)
- SERPINI2 (serpin family I member 2)
- SLC1A2 (solute carrier family 1 member 2)
- SLC4A4 (solute carrier family 4 member 4)
- SLC9C2 (solute carrier family 9 member C2 (putative))
- SORBS1 (sorbin and SH3 domain containing 1)
- SOX5 (SRY-box transcription factor 5)
- SOX6 (SRY-box transcription factor 6)
- SPON1 (spondin 1)
- STON2 (stonin 2)
- STOX1 (storkhead box 1)
- TMEM232 (transmembrane protein 232)
- TNIK (TRAF2 and NCK interacting kinase)
- TPTE2P5 (TPTE2 pseudogene 5)
- WDR17 (WD repeat domain 17)
- WDR49 (WD repeat domain 49)
- ZNF483 (zinc finger protein 483)
- ZNF91 (zinc finger protein 91)
